DPEP2NB (Homo sapiens): relations recorded in curated interaction databases

DPEP2NB interacts with ARMC7 (IntAct/BioGRID) [PMID 32296183]; CABP2 (IntAct/BioGRID) [PMID 32296183]; COL8A1 (IntAct/BioGRID) [PMID 32296183]; FRS3 (IntAct/BioGRID) [PMID 32296183]; KANK2 (IntAct/BioGRID) [PMID 32296183]; NBL1 (IntAct/BioGRID) [PMID 32296183]; TRAF4 (IntAct/BioGRID) [PMID 32296183]; ZNF410 (IntAct/BioGRID) [PMID 32296183].